# smc-4 (Structural maintenance of chromosomes protein 4)

Organism: Caenorhabditis elegans
Source: ChIP-Atlas target genes
Method: ChIP-seq peaks within 1 kb of the transcription start site, averaged over public experiments; at most 1,000 genes are listed

Genes ranked by mean peak score (465):
frm-5.2, C55C3.8, F39E9.14, C26H9A.3, srh-246, Y51B9A.5, ZK1053.2, Y57G11C.8, K08D8.6, K08D8.1, C53C11.4, Y71A12B.12, Y62E10A.3, Y57G11C.1130, clec-9, trf-2, Y80D4G.2, Y8A9A.2, ugt-24, C49A9.6, sre-47, T13G4.4, Y62H9A.7, srt-28, C24B9.3,
K08E7.8, str-52, srbc-20, snf-7, unc-82, clec-223, sdz-19, srv-21, fbxa-75, Y47H10A.4, clec-175, Y1A5A.1, C36E8.6, Y41E3.13, egas-1, clc-23, Y23H5B.3, irld-1, pck-2, asp-19, rgs-8.2, Y105C5A.10, rgs-8.1, C17H11.4, his-66,
his-65, his-58, his-57, his-47, cyp-31A2, ins-39, fbxb-58, oac-12, Y54B9A.1, Y81B9A.2, elk-2, T27A8.7, Y60A9A.1, ftt-2, fbxa-221, C03B1.10, Y61B8B.3, his-68, his-67, alg-5, fmo-2, tasp-1, rnf-113, K01G5.10, ZC262.7,
srz-32, srsx-6, his-48, sto-4, arrd-24, ZK1248.17, H41C03.3, nhr-141, rpl-18A, Y17G9B.5, rpl-3, set-21, rpl-7A, rpl-15, K11H12.8, K11H12.1, F14F7.5, rpl-35, Y43F4A.4, F46F2.3, spcs-3, K12H4.5, K12H4.3, T24B8.3, tos-1,
puf-9, miz-1, atat-2, serp-1.1, rps-3A, ifet-1, bet-2, egg-5, C43G2.3, cyc-2.1, sec-15, C28G1.2, col-144, col-10, C04B4.6, cdc-48.1, F09C8.2, tba-1, cox-5B, F21H12.3, B0284.3, F13C5.2, rps-20, pqn-51, ekl-4,
Y105E8A.14, K11D12.14, iff-2, F54C9.14, Y39E4B.6, sms-2, ttll-9, tag-340, nhl-2, epn-1, K08F11.1, T13C5.6, C14F11.7, srx-115, eat-16, nrde-2, his-62, his-61, atad-3, his-18, his-17, frpr-13, age-1, asp-1, nlp-4,
F59C6.18, hil-7, ZC506.1, tub-2, Y71G12A.5, W07G1.1, his-6, his-5, atx-2, F44E5.4, ecps-1, snt-5, rps-8, kin-29, unc-85, scpl-3, rpl-11.2, mrck-1, Y53F4B.26, vps-39, hsp-1, C53H9.4, swsn-7, epg-7, C04F12.7,
rps-24, syd-2, spc-1, egl-30, mdt-26, T02E1.2, srx-125, ska-3, rps-12, rpl-37.1, F54D5.5, set-25, rpl-36A, nuo-1, nbs-1, his-50, his-49, his-28, his-27, C09H10.4, nhr-48, his-32, his-31, Y71F9AR.2, twf-2,
cdk-14, C06A1.6, Y105C5A.1272, Y105C5A.1268, npp-18, cox-5A, etfr-1, R12A1.3, trap-3, sec-61.B, klp-6, clec-122, K06C4.1, F46H5.2, F07B7.8, K12H4.6, W02D3.4, W02D3.13, mdl-1, rps-6, nurf-1, rpl-4, B0041.8, rab-19, Y62E10A.23,
Y62E10A.20, B0205.9, rps-9, lsm-1, mog-4, nssp-50, smo-1, spe-48, clec-47, spgt-1, rps-3, rps-15A, polh-1, C23G10.2, unc-112, nra-3, hsp-3, bath-33, C15H9.5, rpl-12, lin-54, M01G12.10, wwp-1, rps-11, rpl-18,
ragc-1, gly-10, daf-19, hsp-12.3, Y59A8B.24, F38E11.9, C50F7.5, col-3, col-117, col-167, arr-1, C25G4.3, C25G4.2, R11.4, zip-2, rpl-31, sac-2, C17F4.7, fbxl-2, pcrg-1, ints-8, cye-1, E04F6.6, ins-13, C04A11.5,
lelo-2, F44E7.4, mec-6, snr-4, rps-4, Y43B11AR.3, T26C11.2, rpl-7, F53G12.9, kola-3, rpl-37.2, pitp-1, clec-196, rps-19, hsr-9, F13H8.2, rnf-121, pdl-1, mlcd-1, drap-1, F55G7.1, C16C10.4, W09C5.12, rpsa-1, nfm-1,
anmt-2, B0393.8, rpl-21, lsm-6, lin-66, slc-17.6, rps-14, let-526, ndab-2, thoc-7, rps-28, rpl-29, nhr-255, mans-3, let-70, klc-1, gei-4, gcy-33, far-2, far-1, atg-7, eelo-2, Y43F8B.2, Y41D4B.4, Y18D10A.4,
W01D2.3, cpr-9, sre-1, spat-3, rpl-10L, plrg-1, ints-11, eef-1A.2, F10B5.2, B0495.9, jhdm-1, gnrr-1, cebp-1, Y54G11A.2, F48C1.3, spe-15, rpl-6, rack-1, mspn-1, his-54, his-53, his-52, his-51, his-22, his-21,
his-20, his-19, prps-1, ztf-22, vang-1, ntl-2.1, cpf-2, cdk-7, Y48G10A.2, F17E5.2, F09E5.8, rps-5, pigk-1, col-96, act-4, sec-61.G, T07A9.14, F32D8.13, unc-76, twk-5, snx-17, pqn-87, nhr-121, mrps-28, met-1,
lin-42, fld-1, dpy-23, dnj-29, coel-1, apa-2, ndua-2, Y43F8C.3, F28H6.6, F28C10.3, C43E11.12, rps-2, fkb-1, ubc-6, his-60, his-59, aka-1, pot-3, vha-13, cept-2, spig-12, eef-1A.1, ift-43, fut-3, algn-7,
vig-1, M01H9.5, vps-25, set-16, drr-2, cbp-1, wdr-83, tram-1, pqn-21, nucb-1, msrp-2, madd-3, cox-6B, bra-1, adm-2, nduc-2, Y71H2AM.20, Y105C5A.1, T28B8.1, F55A11.6, C24F3.2, C18B12.4, lin-59, eel-1, cnnm-2,
R04E5.9, mig-38, F40F11.3, set-20, rab-14, nipi-3, chd-7, wip-1, sec-61.A, rps-18, rga-1, larp-1, dhhc-9, acs-13, aars-1, cmtr-1, czw-1, F20D12.12, rps-16, mut-15, fib-1, pkhm-2, scrm-6, myrf-2, his-37,
ears-2, uncp-18, C50F4.6, malt-1, gob-1, ceh-38, F53A3.7, srsx-7, rpms-1, C04A2.15, xbp-1, rab-7, mex-1, W03C9.5, hmg-1.2
